Organism: Homo sapiens
Source: Enrichr library Rare Diseases AutoRIF ARCHS4 Predictions
Set type: genes associated with a disease
Resource: https://amp.pharm.mssm.edu/geneshot/

Genes (200):
A1BG A1CF AADAC ABCB11 ABCB4 ABCG8 ACOT12 ACOX2 ACSM2A ACSM2B ACSM5 ADH1A ADH1B ADH1C ADH4 ADH6 AFM AGT AGXT AGXT2 AKR1C4 ALB ALDH1L1 ALDH4A1 AMBP
AMDHD1 ANG ANGPTL3 AOX1 APCS APOA5 APOC1 APOC2 APOC3 APOC4-APOC2 APOF APOH ARG1 ASGR2 ATRN BAAT BHMT BHMT2 BOK C1S C2 C2orf72 C3 C3P1 C4A
C4B C4BPA C5 C6 C8A C8B C9 CES1 CFB CFH CFHR1 CFHR2 CFHR3 CFHR4 CFHR5 CFI CP CPB2 CYP2A6 CYP2B6 CYP2C19 CYP2C8 CYP2C9 CYP2D6 CYP2E1
CYP4A11 CYP4A22 CYP4F2 CYP8B1 DMGDH DPYS EHHADH EPHX1 F11 F12 F13B F2 F7 F9 FCN2 FCN3 FGA FGB FGG FGL1 FMO3 FTCD G6PC1 GATM GBP7
GCKR GJB1 GLYAT GLYATL1 GLYCTK GNMT GYS2 HABP2 HAO1 HAO2 HGD HGFAC HP HPD HPN HPR HPX HRG HSD17B6 INHBC ITIH1 ITIH3 ITIH4 KNG1 LDHD
LPA LRG1 MAOB MASP2 MAT1A MBL2 MLXIPL MST1 MTARC2 MTND4P20 NAT2 NR1I2 OIT3 ORM1 ORM2 OTC PAH PC PCK1 PCYT2 PGLYRP2 PIPOX PLG PLGLB2 PON1
POR PROC PRODH2 PROS1 RBP4 RGN RP11-35N6.6 RP4-608O15.3 RP5-966M1.6 SAA2 SAA2-SAA4 SAA4 SARDH SDS SEC16B SERPINA1 SERPINA10 SERPINA4 SERPINA7 SERPINC1 SERPIND1 SERPINF2 SHMT1 SLC10A1 SLC22A1
SLC22A10 SLC22A7 SLC25A18 SLC25A47 SLC27A2 SLC2A2 SLC38A3 SLC39A14 SLCO1B1 SLCO1B3 SULT2A1 TAT TDO2 TF TFR2 TMPRSS6 UGT1A1 UGT1A3 UGT1A4 UGT1A9 UGT2B10 UGT2B4 UGT2B7 UROC1 VTN

Gene set: Harlequin syndrome
